Organism: Homo sapiens
Source: Enrichr library Rare Diseases AutoRIF ARCHS4 Predictions
Set type: genes associated with a disease
Resource: https://amp.pharm.mssm.edu/geneshot/

Genes (200):
KLF13, SVIL, ALPK3, PLPP7, ADSS1, TCAP, RP11-766F14.2, TMOD4, LDHD, LRRC14B, DNAJB2, KLHL38, DUSP13B, CALM3, PTP4A3, CKMT2, ATXN7L3, NT5C1A, CKM, TNNI2, ASB2, MYH2, PGAM2, FHL3, KCNT1,
PI4KA, AGPAT3, MYL1, OGDH, MYBPC1, SEMA6C, PPP1R3A, SGCG, PPP1R9B, SRL, ART1, PPP1R12C, EEF1A2, FAM53B, DENND4B, OBSCN, PDE4DIP, CORO6, DCAF6, MLLT6, ZMIZ2, LDB3, FOXO4, MYOM1, CMYA5,
CIC, KLHL40, SCN4A, CA3, CBX7, RYR1, WDTC1, ATP2A2, PADI2, LRRC20, RTN2, TNNC1, MINK1, SGCA, PPP1R3C, ZNF865, TNK2, COBL, APOBEC2, JPH2, CAMKK2, CACNB1, RXRA, SPEG, LRRC39,
RAPGEF1, PERM1, NEURL1, MYADML2, SH3BGR, TRIM54, PACSIN3, CAMTA2, ABLIM2, CH17-472G23.4, MYO18A, UCP3, ANAPC2, SYPL2, AMPD1, PDLIM3, COX6A2, MYOZ1, PRKACA, TCEA3, UPF1, FXYD1, ANKRD2, MYOT, ATP2A1,
ARHGEF11, DUSP29, KCNJ12, TRDN, FBRS, NFE2L1, DYRK1B, CASQ1, TMEM52, ACTA1, SHISA4, DNM2, TNNC2, SCN1B, USF2, SLN, HHATL, HJV, PKD1, TXLNB, PPDPFL, BIN1, STYXL2, ESRRA, MGRN1,
PLEKHM2, STAC3, ZER1, CLIC5, LMOD2, MAPK8IP3, ACTN3, ZBTB47, ILRUN, SMCO1, TAOK2, PPP3R1, GPD1L, EHBP1L1, MYF6, MB, KLHL41, ASB10, PEBP4, TEF, FITM1, PIP5K1C, NDRG2, MIB2, MAP3K10,
PROB1, RPL7P3, SRRM2, TOM1L2, LENG8, PYGM, XIRP2, MYBPC2, GAS7, OPTN, MYPN, MFN2, DYNLL2, MKNK2, KIF1C, C10orf71, THRA, RALGDS, DGKZ, TMEM38A, SMTNL1, ACO2, WI2-1896O14.1, MEF2D, TNNT3,
ENO3, ABR, ACAP3, DLG4, USP19, FYCO1, MAPRE3, COQ8A, IQSEC1, SLC25A23, DHRS7C, CACNG1, TLE5, PRKAG3, ANKRD23, RPL3L, MYLK2, FBP2, SNTA1, SBF1, CAND2, CACNA1S, SMTNL2, TNNT1, SYNPO

Gene list: Chromosome 1p36 deletion syndrome
